Organism: Homo sapiens
Source: Harmonizome dataset Reactome Pathways
Set type: pathway
Association: protein-pathway associations from curated pathways
Measurement: association by literature curation

Genes (11):
- CHRNA1 (cholinergic receptor nicotinic alpha 1 subunit)
- CHRNA2 (cholinergic receptor nicotinic alpha 2 subunit)
- CHRNA3 (cholinergic receptor nicotinic alpha 3 subunit)
- CHRNA4 (cholinergic receptor nicotinic alpha 4 subunit)
- CHRNA5 (cholinergic receptor nicotinic alpha 5 subunit)
- CHRNA6 (cholinergic receptor nicotinic alpha 6 subunit)
- CHRNA7 (cholinergic receptor nicotinic alpha 7 subunit)
- CHRNA9 (cholinergic receptor nicotinic alpha 9 subunit)
- CHRNB2 (cholinergic receptor nicotinic beta 2 subunit)
- CHRNB3 (cholinergic receptor nicotinic beta 3 subunit)
- CHRNB4 (cholinergic receptor nicotinic beta 4 subunit)

Set: Highly calcium permeable postsynaptic nicotinic acetylcholine receptors
Link: http://www.reactome.org/PathwayBrowser/#/R-HSA-629594
